Organism: Canis lupus familiaris
Source: Gene Ontology annotations
Aspect: biological process
Evidence codes: IEA electronic annotation

Genes annotated directly (1):
- TGFBR3 (transforming growth factor beta receptor 3): involved in, IEA

Further genes annotated to more specific terms (3):
- EDN1 (endothelin 1)
- EDNRA (endothelin receptor type A)
- NOTCH1 (notch receptor 1)

GO term: response to follicle-stimulating hormone
Any process that results in a change in state or activity of a cell or an organism (in terms of movement, secretion, enzyme production, gene expression, etc.) as a result of a follicle-stimulating hormone stimulus.
Identifier: GO:0032354
Synonyms: response to follicle stimulating hormone stimulus; response to follicle-stimulating hormone stimulus; response to FSH stimulus
Parent terms: is a response to gonadotropin
Child terms with annotated genes: cellular response to follicle-stimulating hormone stimulus (3)
